Relations of Homo sapiens SSTR3 in curated interaction databases, through Pathway Commons

SSTR3 interacts with APP (IntAct) [PMID 32814053]; CORT (BioGRID/HPRD) [PMID 9125122]; CSNK2A1 (IntAct) [PMID 26617989]; GNAI1 (HPRD) [PMID 8183236]; GOLPH3 (IntAct) [PMID 26617989]; GOPC (IntAct/BioGRID) [PMID 19071123]; HLA-A (BioGRID) [PMID 19071123]; HSPA1A (IntAct) [PMID 19071123]; HSPA1B (IntAct) [PMID 19071123]; HSPA4 (BioGRID) [PMID 19071123]; LNX1 (BioGRID) [PMID 22889411]; MAGI1 (BioGRID) [PMID 19071123]; MAGI3 (IntAct/BioGRID) [PMID 19071123]; MPDZ (IntAct/BioGRID) [PMID 19071123]; PALS1 (IntAct) [PMID 19071123]; PALS2 (BioGRID) [PMID 19071123]; SCRIB (BioGRID) [PMID 19071123]; SST (BioGRID/HPRD) [PMID 1337145]; SSTR2 (IntAct) [PMID 22651821]; TJP1 (IntAct/BioGRID) [PMID 19071123]; TJP2 (IntAct/BioGRID) [PMID 19071123]; TP53 (HPRD) [PMID 8961277].
SSTR3 is in a complex with PDZK1 (CORUM) [PMID 22528496]; PLCB3 (CORUM) [PMID 22528496].